cd209
Homo sapiens, Harmonizome dataset GeneRIF Biological Term Annotations

CD209 molecule. This gene encodes a transmembrane receptor and is often referred to as DC-SIGN because of its expression on the surface of dendritic cells and macrophages. The encoded protein is involved in the innate immune system and recognizes numerous evolutionarily divergent pathogens ranging from parasites to viruses with a large impact on public health. The protein is organized into three distinct domains: an N-terminal transmembrane domain, a tandem-repeat neck domain and C-type lectin carbohydrate recognition domain. The extracellular region consisting of the C-type lectin and neck domains has a dual function as a pathogen recognition receptor and a cell adhesion receptor by binding carbohydrate ligands on the surface of microbes and endogenous cells. The neck region is important for homo-oligomerization which allows the receptor to bind multivalent ligands with high avidity. Variations in the number of 23 amino acid repeats in the neck domain of this protein are rare but have a significant impact on ligand binding ability. This gene is closely related in terms of both sequence and function to a neighboring gene (GeneID 10332; often referred to as L-SIGN). DC-SIGN and L-SIGN differ in their ligand-binding properties and distribution. Alternative splicing results in multiple variants.[provided by RefSeq, Feb 2009] (NCBI Entrez Gene Database, 30835)

Set type: biological term
Association: gene-biological term associations from literature-supported statements describing functions of genes
Measurement: association by literature curation

Genes (14):
- ANXA2 (annexin A2)
- CD1A (CD1a molecule)
- CD209 (CD209 molecule)
- CD46 (CD46 molecule)
- CFH (complement factor H)
- CSF1 (colony stimulating factor 1)
- CXCL8 (C-X-C motif chemokine ligand 8)
- IL4 (interleukin 4)
- OAS2 (2'-5'-oligoadenylate synthetase 2)
- PDE6B (phosphodiesterase 6B)
- RREB1 (ras responsive element binding protein 1)
- SLAMF1 (signaling lymphocytic activation molecule family member 1)
- SPP1 (secreted phosphoprotein 1)
- TNFRSF14 (TNF receptor superfamily member 14)
